GPBP1 (GC-rich promoter binding protein 1)
Homo sapiens, ChEA3 tissue library, breast

Content: genes co-expressed with the factor in samples of this tissue

Co-expressed genes (300):
CSNK1G3, PPP1R2, AGGF1, ZNF184, RLF, WAPL, TRAPPC13, ZBTB1, BLTP3B, PCF11, MIER3, TAF7, N4BP2, ZNF654, FAM13B, DCUN1D1, DCP2, MATR3, POC5, RBM27, ZNF267, EXOC6, LRIF1, AFTPH, RYBP,
FGFR1OP2, SIRT1, KLHL28, CD69, TENT2, ACAP2, ZNF14, ZNF24, HNRNPLL, CRNKL1, PDIK1L, ZFAND6, MSL2, C2orf69, RNF13, CHD1, C3orf38, PPM1A, USPL1, MRFAP1L1, ZNF845, CUL3, STYX, PPP4R2, ZNF644,
ZBTB26, PIAS1, PGGT1B, SNX4, ZNF680, ARID2, RAD17, TADA1, TBK1, PPIL4, SCYL2, MAP3K2, ARL8B, TRAPPC6B, FANCM, VCPKMT, SPOPL, KIAA0232, HLTF, GNA13, MARCHF7, HOOK1, RP11-107K17.2, IL2, GPR171,
ZNF140, IL21, YY1, SENP1, CUL5, CEP120, ZNF138, UBE2D3, ERI2, ARMC1, PHTF2, PIBF1, GPR174, CCNT1, TIGD7, FNIP1, USP12, TAF9B, LAMTOR3, ASTE1, NFYB, AC013264.1, CCDC117, TMEM243, ERBIN,
STAG1, PPP2R5C, SHLD2, AL356053.1, SLF1, PLEKHF2, SWT1, P2RY10, MAP3K1, ZNF148, FBXO45, RASA2, PWWP2A, CREM, TXNDC16, ZNF420, ZBTB10, RP11-737O24.3, SETX, FYTTD1, USP38, PRPF39, ZNF281, ARRDC3, COIL,
SEPTIN7, IFNG, RBM22, TRBV21-1, ATF2, BCLAF1, FAM107B, RHOT1, PIK3CA, SP3, METTL14, ZNF443, ZBTB33, PPP6C, ID2, ZBTB6, PAPOLA, ZBTB41, MORC3, ARL6IP1, CEBPZ, ZNF816, PPP1R15B, VPS8, NUDT12,
MOB1A, CSNK1A1, KANSL2, MED4, DNAJB14, VIPAS39, WDR48, SF3B1, RABEP1, PDS5B, MAN1A2, ARB2A, DENND4A, DHX40, SGMS1, LYSMD3, KMT5B, PJA2, ZNF181, RMP64, STAM2, OPA1, SMARCA5, BAG5, ZNF92,
SUCO, ANKRD49, RALGAPA1, DMXL1, CCNT2, RNF139, PPP6R3, HSPH1, RP11-10L12.2, PNRC1, IPMK, EPM2AIP1, ATP6V1G1, VCPIP1, GTF2A1, SP4, SCAMP1, MPP7, PHF3, PP2D1, ZNF627, CTC-412M14.5, PSMC6, NEDD1, GPR183,
TOP2B, ABI1, KDM6A, ZC3H11A, AZIN1, EAPP, MYEF2, CDC40, ZBTB11, AP1AR, DPP8, CCDC59, ZNF12, COQ10B, FAM76B, CCNH, CGGBP1, AC069063.2, ZNF322, HSF2, UBXN2B, HBP1, PTP4A2, DNAJC27, ARFIP1,
ZNF84, SUDS3, SCAF8, ZFP62, RPL21P1, MBD4, TRAV26-1, GSKIP, STK17B, EID3, MACIR, LTN1, ZMYND11, UBE4A, SLF2, PRKAR1A, FXR1, HNRNPF, SENP6, RP11-437B10.1, GLCCI1, RBAK, MBTD1, DCTN4, TRAPPC8,
ASNSD1, TBC1D15, WDR20, TMEM167A, CCR8, TAB2, PPP2R5E, CTDSPL2, FHIP2A, UBE2D1, TRIM23, TRA2B, ARFGEF1, RP11-255H23.2, ZCCHC10, OTUD6B, BRWD1, CHURC1, CREB1, TPI1P2, FUBP1, RPS17P5, KLRB1, RGS1, NBN,
ARAP2, CLK1, CCP110, RABGAP1, EEF1AKMT2, FAAH2, OMA1, SOS2, GZMA, STRBP, RP11-402J7.2, AASDH, SLC39A9, RC3H2, ZNF227, AC013267.1, RP11-654E17.2, SOCS4, HMGB1, CNOT8, ERCC6L2, SPTY2D1, XPA, HAPSTR1, DDX3X
